Organism: Homo sapiens
Source: Enrichr library Rummagene transcription factors
Set type: gene sets mined from supplementary tables of open-access papers
Resource: https://rummagene.com/

Genes (98):
- ADAMTS15 (ADAM metallopeptidase with thrombospondin type 1 motif 15)
- AK7 (adenylate kinase 7)
- APOE (apolipoprotein E)
- ARC (activity regulated cytoskeleton associated protein)
- ARID5A (AT-rich interaction domain 5A)
- BAK1 (BCL2 antagonist/killer 1)
- BDNF (brain derived neurotrophic factor)
- BHLHE41 (basic helix-loop-helix family member e41)
- BLOC1S3 (biogenesis of lysosomal organelles complex 1 subunit 3)
- BORCS6 (BLOC-1 related complex subunit 6)
- C1QL4 (complement C1q like 4)
- CDKN1A (cyclin dependent kinase inhibitor 1A)
- CEBPB (CCAAT enhancer binding protein beta)
- CHAC1 (ChaC glutathione specific gamma-glutamylcyclotransferase 1)
- CHRNA2 (cholinergic receptor nicotinic alpha 2 subunit)
- COL24A1 (collagen type XXIV alpha 1 chain)
- COL9A3 (collagen type IX alpha 3 chain)
- CPNE1 (copine 1)
- CRABP2 (cellular retinoic acid binding protein 2)
- CYBA (cytochrome b-245 alpha chain)
- CYP1A1 (cytochrome P450 family 1 subfamily A member 1)
- CYP51A1 (cytochrome P450 family 51 subfamily A member 1)
- DDIT4 (DNA damage inducible transcript 4)
- DNAJB1 (DnaJ heat shock protein family (Hsp40) member B1)
- DOCK6 (dedicator of cytokinesis 6)
- DUSP5 (dual specificity phosphatase 5)
- ELL2 (elongation factor for RNA polymerase II 2)
- ENO3 (enolase 3)
- ESRRB (estrogen related receptor beta)
- ETFB (electron transfer flavoprotein subunit beta)
- EXOSC8 (exosome component 8)
- FOXD1 (forkhead box D1)
- GADD45A (growth arrest and DNA damage inducible alpha)
- GADD45G (growth arrest and DNA damage inducible gamma)
- GCC1 (GRIP and coiled-coil domain containing 1)
- GPR155 (G protein-coupled receptor 155)
- GPX3 (glutathione peroxidase 3)
- H1-0 (H1.0 linker histone)
- H2AC25 (H2A clustered histone 25)
- H2AX (H2A.X variant histone)
- HECA (HECA ribonucleoprotein granule regulator)
- JUN (Jun proto-oncogene, AP-1 transcription factor subunit)
- KASH5 (KASH domain containing 5)
- KLF10 (KLF transcription factor 10)
- KLF6 (KLF transcription factor 6)
- KLHL21 (kelch like family member 21)
- KPNA2 (karyopherin subunit alpha 2)
- LDLR (low density lipoprotein receptor)
- MAOA (monoamine oxidase A)
- MCHR1 (melanin concentrating hormone receptor 1)
- MIDEAS (mitotic deacetylase associated SANT domain protein)
- MISP (mitotic spindle positioning)
- NECAB1 (N-terminal EF-hand calcium binding protein 1)
- NOTUM (notum, palmitoleoyl-protein carboxylesterase)
- NRXN3 (neurexin 3)
- PCSK1 (proprotein convertase subtilisin/kexin type 1)
- PCSK4 (proprotein convertase subtilisin/kexin type 4)
- PDIA5 (protein disulfide isomerase family A member 5)
- PENK (proenkephalin)
- PGAM2 (phosphoglycerate mutase 2)
- PHOX2B (paired like homeobox 2B)
- PIGA (phosphatidylinositol glycan anchor biosynthesis class A)
- PLEKHB1 (pleckstrin homology domain containing B1)
- PLXNB3 (plexin B3)
- PMEL (premelanosome protein)
- PNP (purine nucleoside phosphorylase)
- PNPLA3 (patatin like domain 3, 1-acylglycerol-3-phosphate O-acyltransferase)
- PPP1R14A (protein phosphatase 1 regulatory inhibitor subunit 14A)
- PPP1R15A (protein phosphatase 1 regulatory subunit 15A)
- PQBP1 (polyglutamine binding protein 1)
- RAB26 (RAB26, member RAS oncogene family)
- RASGRP2 (RAS guanyl releasing protein 2)
- RBKS (ribokinase)
- RHOF (ras homolog family member F, filopodia associated)
- RND1 (Rho family GTPase 1)
- SERPING1 (serpin family G member 1)
- SERTAD1 (SERTA domain containing 1)
- SLC3A2 (solute carrier family 3 member 2)
- TAS1R3 (taste 1 receptor member 3)
- TCEAL7 (transcription elongation factor A like 7)
- TH (tyrosine hydroxylase)
- THOC6 (THO complex subunit 6)
- TMEM198 (transmembrane protein 198)
- TMEM255A (transmembrane protein 255A)
- TMSB15A (thymosin beta 15A)
- TNFSF9 (TNF superfamily member 9)
- TRIB1 (tribbles pseudokinase 1)
- TSC22D3 (TSC22 domain family member 3)
- TTLL9 (tubulin tyrosine ligase like 9)
- ULBP1 (UL16 binding protein 1)
- ULBP2 (UL16 binding protein 2)
- ULBP3 (UL16 binding protein 3)
- VCPKMT (valosin containing protein lysine methyltransferase)
- WDR24 (WD repeat domain 24)
- YBX2 (Y-box binding protein 2)
- YPEL5 (yippee like 5)
- ZMYM5 (zinc finger MYM-type containing 5)
- ZNF628 (zinc finger protein 628)

Gene set: PMC9882185-media-2.xlsx-Rbm12-specific B2-AR Targets-Gene Id AR
Study: PMC9882185
